Phenotype: decreased startle reflex
Species: Mus musculus
Database: Mouse Genome Informatics, Mammalian Phenotype annotations of single-gene genotypes
Description: greater threshold or less severe reflex response to variable stimuli, often auditory; usually measured by amplitude of whole body flinch
Identifier: MP:0001489
Synonyms: reduced startle reflex
Parent terms: is a abnormal startle reflex

Genes whose perturbation gives this phenotype (235):
- Aak1: Aak1<tm1b(EUCOMM)Hmgu>/Aak1<tm1b(EUCOMM)Hmgu>
- Abhd12: Abhd12<tm1Crv>/Abhd12<tm1Crv> PMID:23297193
- Abl2: Abl2<tm1Ajk>/Abl2<tm1Ajk> PMID:9883720
- Acsl6: Acsl6<tm1.1Jeme>/Acsl6<tm1.1Jeme> PMID:30401738
- Adgrv1: Adgrv1<rueda>/Adgrv1<rueda> PMID:17329413; Adgrv1<tm1.1(KOMP)Vlcg>/Adgrv1<tm1.1(KOMP)Vlcg>
- Adprm: Adprm<tm1b(EUCOMM)Hmgu>/Adprm<tm1b(EUCOMM)Hmgu>
- Adra1d: Adra1d<tm1Gzt>/Adra1d<tm1Gzt> PMID:15196805
- Adra2a: Adra2a<tm1.1(KOMP)Vlcg>/Adra2a<tm1.1(KOMP)Vlcg>
- Aebp2: Aebp2<Gt(BC0681)Wtsi>/Aebp2<+> PMID:21949878
- Agtr2: Agtr2<tm1Tin>/Y PMID:7477267
- Ankrd11: Ankrd11<tm1b(EUCOMM)Wtsi>/Ankrd11<+>
- Ankrd24: Ankrd24<em1(IMPC)J>/Ankrd24<em1(IMPC)J>
- Apobec1: Apobec1<em1(IMPC)Ccpcz>/Apobec1<em1(IMPC)Ccpcz>
- Apoe: Apoe<tm1Unc>/Apoe<tm1Unc> PMID:11476599
- Arid1b: Arid1b<em1Iha>/Arid1b<+> PMID:28867767
- Asic1: Asic1<em1(IMPC)Mbp>/Asic1<em1(IMPC)Mbp>
- Aspa: Aspa<deaf14>/Aspa<deaf14> PMID:24682784; Aspa<tm1b(EUCOMM)Wtsi>/Aspa<tm1b(EUCOMM)Wtsi>
- Atp2b2: Atp2b2<Deaf11>/Atp2b2<Deaf11> PMID:23826306; Atp2b2<Deaf11>/Atp2b2<+> PMID:23826306; Atp2b2<Deaf13>/Atp2b2<+> PMID:23826306; 1 more
- Atp8a2: Atp8a2<wl>/Atp8a2<wl> PMID:24413176
- Atp8b1: Atp8b1<em1(IMPC)Tcp>/Atp8b1<em1(IMPC)Tcp>
- Baiap2l2: Baiap2l2<tm1a(EUCOMM)Hmgu>/Baiap2l2<tm1a(EUCOMM)Hmgu>; Baiap2l2<tm1b(EUCOMM)Hmgu>/Baiap2l2<tm1b(EUCOMM)Hmgu>
- Barhl1: Barhl1<tm1Xia>/Barhl1<tm1Xia> PMID:12091321
- Bbs2: Bbs2<tm1Vcs>/Bbs2<tm1Vcs> PMID:15539463
- Bicd1: Bicd1<tm1.1(KOMP)Wtsi>/Bicd1<tm1.1(KOMP)Wtsi>
- Bmp6: Bmp6<em1(IMPC)Ccpcz>/Bmp6<em1(IMPC)Ccpcz>
- bona: bona/bona PMID:17329413
- Borcs7: Borcs7<Q87X>/Borcs7<Q87X> PMID:30067980
- bro: bro/bro PMID:17329413
- C2cd2l: C2cd2l<em1(IMPC)J>/C2cd2l<em1(IMPC)J>
- Cabp2: Cabp2<em1(IMPC)J>/Cabp2<em1(IMPC)J>
- Cacfd1: Cacfd1<tm1Lex>/Cacfd1<tm1Lex>
- Cacna1b: Cacna1b<tm1Ttan>/Cacna1b<tm1Ttan> PMID:11350923
- Cacna2d1: Cacna2d1<em1(IMPC)Mbp>/Cacna2d1<em1(IMPC)Mbp>
- Cacna2d3: Cacna2d3<tm1Dgen>/Cacna2d3<tm1Dgen>
- Cacng2: Cacng2<stg>/Cacng2<stg> PMID:15283975
- Cast: Cast<tm1.1(KOMP)Vlcg>/Cast<tm1.1(KOMP)Vlcg>
- Cbarp: Cbarp<tm1.1Yamo>/Cbarp<tm1.1Yamo> PMID:26136667
- Cdh23: Cdh23<sals>/Cdh23<sals> PMID:17329413
- Cep128: Cep128<em1(IMPC)Kmpc>/Cep128<em1(IMPC)Kmpc>
- Cep85l: Cep85l<em1(IMPC)Mbp>/Cep85l<em1(IMPC)Mbp>
- Chd7 (chromodomain helicase DNA binding protein 7): Chd7<Looper>/Chd7<+> PMID:24840056
- Chd8 (chromodomain helicase DNA binding protein 8): Chd8<tm2.1Kei>/Chd8<+> PMID:27602517; Chd8<tm1Kei>/Chd8<+> PMID:27602517
- Chst2 (carbohydrate sulfotransferase 2): Chst2<em1(IMPC)Mbp>/Chst2<em1(IMPC)Mbp>
- Cib2: Cib2<tm1b(EUCOMM)Wtsi>/Cib2<tm1b(EUCOMM)Wtsi>
- Ckmt1: Ckmt1<tm2Bew>/Ckmt1<tm2Bew> PMID:14977190
- Clcn1: Clcn1<em1(IMPC)Mbp>/Clcn1<em1(IMPC)Mbp>
- Cldn12: Cldn12<tm1.1(KOMP)Vlcg>/Cldn12<tm1.1(KOMP)Vlcg> PMID:31511021
- Clic5: Clic5<tm1b(EUCOMM)Hmgu>/Clic5<tm1b(EUCOMM)Hmgu>
- Clpp: Clpp<Gt(IST11134F10)Tigm>/Clpp<Gt(IST11134F10)Tigm> PMID:23851121; Clpp<Gt(IST13563G11)Tigm>/Clpp<Gt(IST13563G11)Tigm> PMID:23851121
- Clrn2: Clrn2<em1(IMPC)J>/Clrn2<em1(IMPC)J>
- Cmya5: Cmya5<tm1Cap>/Cmya5<tm1Cap> PMID:34037836
- Comt: Comt<tm2(COMT)Xzho>/Comt<tm2(COMT)Xzho> PMID:24509724
- Coro1c: Coro1c<tm1d(KOMP)Wtsi>/Coro1c<tm1d(KOMP)Wtsi> PMID:31677819
- Cox7a2l: Cox7a2l<em1(IMPC)J>/Cox7a2l<em1(IMPC)J>
- Csmd1 (CUB and Sushi multiple domains 1): Csmd1<tm1Lex>/Csmd1<tm1Lex> PMID:24244513
- Ctsa: Ctsa<tm2b(EUCOMM)Hmgu>/Ctsa<tm2b(EUCOMM)Hmgu>
- Cuedc1: Cuedc1<em1(IMPC)J>/Cuedc1<em1(IMPC)J>
- Cxcl5: Cxcl5<em1(IMPC)Kmpc>/Cxcl5<em1(IMPC)Kmpc>
- Cyfip2: Cyfip2<tm1(KOMP)Vlcg>/Cyfip2<+> PMID:25432536
- Ddx6: Ddx6<em1(IMPC)Mbp>/Ddx6<+>
- Disc1: Disc1<Rgsc1390>/Disc1<Rgsc1393> PMID:17481393; Disc1<Rgsc1390>/Disc1<Rgsc1390> PMID:17481393; Disc1<Rgsc1390>/Disc1<+> PMID:17481393; 1 more
- Dixdc1: Dixdc1<tm1Bnrc>/Dixdc1<tm1Bnrc> PMID:22832659
- Dlg4: Dlg4<tm1.1Tdoi>/Dlg4<tm1.1Tdoi> PMID:23268962
- Dnajc5: Dnajc5<tm1Sud>/Dnajc5<tm1Sud> PMID:15091340
- Dnmbp: Dnmbp<em1(IMPC)Mbp>/Dnmbp<em1(IMPC)Mbp>
- Drd2: Drd2<tm1Low>/Drd2<tm1Low> PMID:18644244
- Drd3 (dopamine receptor D3): Drd3<tm1Dac>/Drd3<tm1Dac> PMID:18644244
- Dst: Dst<dt-J>/Dst<dt-J> PMID:16087202
- Dvl1: Dvl1<tm1Awb>/Dvl1<tm1Awb> PMID:9298901
- Dyrk1b: Dyrk1b<tm1b(EUCOMM)Wtsi>/Dyrk1b<+>
- Ednra: Ednra<m1Mhda>/Ednra<+> PMID:27671791; Ednra<m1Mhda>/Ednra<m1Mhda> PMID:27671791
- Eef1b2: Eef1b2<em1(IMPC)J>/Eef1b2<em1(IMPC)J>
- Eftud2: Eftud2<tm1b(KOMP)Wtsi>/Eftud2<+>
- Eif2s1: Eif2s1<em1(IMPC)Mbp>/Eif2s1<+>
- Elmod1: Elmod1<tm1b(EUCOMM)Hmgu>/Elmod1<tm1b(EUCOMM)Hmgu>
- Epg5: Epg5<em1(IMPC)H>/Epg5<em1(IMPC)H>
- Eps8l2: Eps8l2<tm1b(EUCOMM)Wtsi>/Eps8l2<tm1b(EUCOMM)Wtsi>
- Fam185a: Fam185a<em1(IMPC)Ccpcz>/Fam185a<em1(IMPC)Ccpcz>
- Fam81a: Fam81a<em1(IMPC)Ccpcz>/Fam81a<em1(IMPC)Ccpcz>
- Fbxo11: Fbxo11<Mutt>/Fbxo11<+> PMID:17035249
- Fbxo2: Fbxo2<tm1b(EUCOMM)Wtsi>/Fbxo2<tm1b(EUCOMM)Wtsi>
- Fbxo30: Fbxo30<tm1b(KOMP)Wtsi>/Fbxo30<+>
- Fgf20: Fgf20<em1(IMPC)Ccpcz>/Fgf20<em1(IMPC)Ccpcz>
- Fgf23: Fgf23<em1(IMPC)Ccpcz>/Fgf23<em1(IMPC)Ccpcz>
- Fgf3: Fgf3<tm1Mrc>/Fgf3<tm1Mrc> PMID:8223243
- Fmr1: Fmr1<tm1Cgr>/Y PMID:25432536; Fmr1<tm1Rbd>/Y PMID:20011099; Fmr1<tm1Cgr>/Y PMID:16887106; 2 more
- Fnip1: Fnip1<em1(IMPC)Ccpcz>/Fnip1<em1(IMPC)Ccpcz>
- Foxo3: Foxo3<tm1.1(KOMP)Vlcg>/Foxo3<tm1.1(KOMP)Vlcg>
- Foxp2: Foxp2<tm2.2Woen>/Foxp2<+> PMID:19490899
- Fzd4: Fzd4<tm1Nat>/Fzd4<tm1Nat> PMID:11425903
- Garin1a: Garin1a<em1(IMPC)Ccpcz>/Garin1a<em1(IMPC)Ccpcz>
- Gde1: Gde1<tm1b(EUCOMM)Hmgu>/Gde1<tm1b(EUCOMM)Hmgu>
- Gpr61: Gpr61<tm1Dgen>/Gpr61<tm1Dgen> PMID:21971119
- Gramd1c: Gramd1c<tm1b(KOMP)Wtsi>/Gramd1c<tm1b(KOMP)Wtsi>
- Gria1: Gria1<em1(IMPC)Hmgu>/Gria1<em1(IMPC)Hmgu>
- Gria3: Gria3<tm1Dgen>/Y
- Gria4: Gria4<tm1Yfkk>/Gria4<tm1Yfkk> PMID:20662939
- Grxcr1: Grxcr1<em1(IMPC)J>/Grxcr1<em1(IMPC)J>
- Gsk3a: Gsk3a<tm1b(EUCOMM)Hmgu>/Gsk3a<tm1b(EUCOMM)Hmgu>
- H2-K1 (histocompatibility 2, K1, K region): H2-K<bm1>/H2-K<bm1> PMID:10386391
- Hacd3: Hacd3<em1(IMPC)Mbp>/Hacd3<em1(IMPC)Mbp>
- Hipk3: Hipk3<tm1b(EUCOMM)Hmgu>/Hipk3<tm1b(EUCOMM)Hmgu>
- hkp: hkp/hkp PMID:17329413
- Hmgn1: Hmgn1<tm1Mbus>/Hmgn1<tm1Mbus> PMID:23620591
- Htr1b: Htr1b<tm1Rhn>/Htr1b<tm1Rhn> PMID:11164514
- Idua: Idua<tm1Clk>/Idua<tm1Clk> PMID:18022143
- Il10ra: Il10ra<tm1b(KOMP)Wtsi>/Il10ra<tm1b(KOMP)Wtsi>
- Il20: Il20<em1(IMPC)Mbp>/Il20<em1(IMPC)Mbp>
- Kalrn: Kalrn<tm2.1Npl>/Kalrn<tm2.1Npl> PMID:23116210
- Kcne1: Kcne1<tm1Sfh>/Kcne1<tm1Sfh> PMID:15243133; Kcne1<tm1b(EUCOMM)Hmgu>/Kcne1<tm1b(EUCOMM)Hmgu>
- Kif13a: Kif13a<em1(IMPC)Mbp>/Kif13a<em1(IMPC)Mbp>
- Klhdc7b: Klhdc7b<em1(IMPC)H>/Klhdc7b<em1(IMPC)H>
- Krtap8-1: Krtap8-1<em1(IMPC)Ccpcz>/Krtap8-1<em1(IMPC)Ccpcz>
- Krtcap2 (keratinocyte associated protein 2): Krtcap2<em1(IMPC)J>/Krtcap2<em1(IMPC)J>
- lamb: lamb/lamb PMID:17329413
- Letmd1 (LETM1 domain containing 1): Letmd1<em1(IMPC)Kmpc>/Letmd1<em1(IMPC)Kmpc>
- Lmod3 (leiomodin 3 (fetal)): Lmod3<em1(IMPC)Mbp>/Lmod3<em1(IMPC)Mbp>
- Loxhd1: Loxhd1<sba>/Loxhd1<sba> PMID:17329413
- Mag: Mag<tm1Rod>/Mag<tm1Rod> PMID:23118208
- Marveld2: Marveld2<tm1b(EUCOMM)Wtsi>/Marveld2<tm1b(EUCOMM)Wtsi>
- Mbp: Mbp<jve>/Mbp<jve> PMID:17329413
- Mcidas: Mcidas<em2(IMPC)Tcp>/Mcidas<em2(IMPC)Tcp>
- Mecp2: Mecp2<tm1Bird>/Y PMID:18321864; Mecp2<tm1.1Bird>/Y PMID:23892605
- Mettl23: Mettl23<em1(IMPC)Hmgu>/Mettl23<em1(IMPC)Hmgu>
- Mfng: Mfng<em1(IMPC)Ccpcz>/Mfng<em1(IMPC)Ccpcz>
- mge: mge/mge PMID:17329413
- Mir34a: Mir34a<tm1.2Arte>/Mir34a<tm1.2Arte> PMID:25348795
- Mpdz: Mpdz<em1(IMPC)J>/Mpdz<em1(IMPC)J>
- Msi2: Msi2<em1(IMPC)Mbp>/Msi2<em1(IMPC)Mbp>
- Mtmr2: Mtmr2<em1(IMPC)Hmgu>/Mtmr2<em1(IMPC)Hmgu>
- Mto1: Mto1<Gt(G019A03)Wrst>/Mto1<Gt(G019A03)Wrst> PMID:25506927
- Muc5b: Muc5b<em1(IMPC)Mbp>/Muc5b<em1(IMPC)Mbp>
- Myo1d: Myo1d<em1(IMPC)J>/Myo1d<em1(IMPC)J>
- Myo6: Myo6<twt>/Myo6<twt> PMID:17329413; Myo6<em1(IMPC)Tcp>/Myo6<em1(IMPC)Tcp>
- Myo7a: Myo7a<polka>/Myo7a<polka> PMID:17329413
- Nav2: Nav2<Gt(OST125046)Lex>/Nav2<Gt(OST125046)Lex> PMID:15158073
- Naxe: Naxe<tm1b(EUCOMM)Hmgu>/Naxe<tm1b(EUCOMM)Hmgu>
- Ndufs4: Ndufs4<tm1.1Rpa>/Ndufs4<tm1.1Rpa> PMID:18396137; Ndufs4<tm1.1Rpa>/Ndufs4<tm1.1Rpa> PMID:20534480
- Nedd4l: Nedd4l<tm1b(KOMP)Wtsi>/Nedd4l<tm1b(KOMP)Wtsi>
- Neurod2 (neurogenic differentiation 2): Neurod2<em1(IMPC)Hmgu>/Neurod2<em1(IMPC)Hmgu>
- Nin: Nin<tm1b(EUCOMM)Hmgu>/Nin<tm1b(EUCOMM)Hmgu>
- Nlgn2: Nlgn2<tm1.1Gchn>/Nlgn2<tm1.1Gchn> PMID:29859117
- Nlgn3: Nlgn3<tm1.1Htz>/Y PMID:19360662
- nmf110: nmf110/nmf110
- Nr2f1: Nr2f1<tm1Mjts>/Nr2f1<+> PMID:31600777
- Nt5c2: Nt5c2<em1(IMPC)Hmgu>/Nt5c2<em1(IMPC)Hmgu>
- Ntsr1: Ntsr1<tm1Pang>/Ntsr1<tm1Pang> PMID:19596359
- Ntsr2: Ntsr2<tm1Dafe>/Ntsr2<tm1Dafe> PMID:20399236
- Otof: Otof<pga>/Otof<pga> PMID:17329413
- Otogl: Otogl<em1(IMPC)J>/Otogl<em1(IMPC)J>
- Otud7a: Otud7a<em1Cpsc>/Otud7a<em1Cpsc> PMID:29395075; Otud7a<em1Cpsc>/Otud7a<+> PMID:29395075
- pado: pado/pado PMID:17329413
- Palm3: Palm3<tm1b(EUCOMM)Wtsi>/Palm3<tm1b(EUCOMM)Wtsi>
- Pcyox1l: Pcyox1l<em1(IMPC)J>/Pcyox1l<em1(IMPC)J>
- Pex5l: Pex5l<tm1.1Chet>/Pex5l<tm1.1Chet> PMID:21593326
- pgo: pgo/pgo PMID:17329413
- Phf14: Phf14<em1(IMPC)Hmgu>/Phf14<+>
- Phf6: Phf6<em1Azbi>/Y PMID:30403997
- Pip5k1c: Pip5k1c<tm1.2Ref>/Pip5k1c<tm1.2Ref> PMID:22976293
- Pjvk: Pjvk<sti>/Pjvk<sti> PMID:17329413; Pjvk<em1(IMPC)J>/Pjvk<em1(IMPC)J>
- Pla2g7: Pla2g7<em1(IMPC)J>/Pla2g7<em1(IMPC)J>
- Plag1: Plag1<em1(IMPC)Hmgu>/Plag1<em1(IMPC)Hmgu>
- Plcb1: Plcb1<tm1Hssh>/Plcb1<tm1Hssh> PMID:17667964
- Plekhf2: Plekhf2<em1(IMPC)Wtsi>/Plekhf2<em1(IMPC)Wtsi>
- Plscr5: Plscr5<em1(IMPC)J>/Plscr5<em1(IMPC)J>
- Pomk: Pomk<em1(IMPC)Hmgu>/Pomk<+>
- Pou2af3: Pou2af3<tm1b(NCOM)Mfgc>/Pou2af3<tm1b(NCOM)Mfgc>
- Pou4f3: Pou4f3<tm1Xia>/Pou4f3<tm1Xia> PMID:9256502
- Ppp2r5c: Ppp2r5c<em1(IMPC)Mbp>/Ppp2r5c<em1(IMPC)Mbp>
- Prkd2: Prkd2<em1(IMPC)Hmgu>/Prkd2<em1(IMPC)Hmgu>
- Prkn: Prkn<tm1Tmd>/Prkn<tm1Tmd> PMID:15249681
- Proser2: Proser2<em1(IMPC)Ccpcz>/Proser2<em1(IMPC)Ccpcz>
- Prrt2: Prrt2<tm1b(KOMP)Wtsi>/Prrt2<tm1b(KOMP)Wtsi>
- Prss54: Prss54<em1(IMPC)Ccpcz>/Prss54<em1(IMPC)Ccpcz>
- Ptprg: Ptprg<tm1Shar>/Ptprg<tm1Shar> PMID:16782895
- Rab11fip3: Rab11fip3<em1(IMPC)J>/Rab11fip3<em1(IMPC)J>
- rba: rba/rba PMID:17329413
- Rbm22: Rbm22<tm1.1(KOMP)Vlcg>/Rbm22<+>
- Rcor3: Rcor3<em1(IMPC)J>/Rcor3<em1(IMPC)J>
- Relch: Relch<em1(IMPC)J>/Relch<em1(IMPC)J>
- Rfxank: Rfxank<tm1b(EUCOMM)Hmgu>/Rfxank<tm1b(EUCOMM)Hmgu>
- Rgsc524: Rgsc524/Rgsc524<+>
- Riok3: Riok3<em1(IMPC)Mbp>/Riok3<em1(IMPC)Mbp>
- Rnf103 (ring finger protein 103): Rnf103<tm1.1Thg>/Rnf103<tm1.1Thg> PMID:18958194
- Rora: Rora<tm1b(EUCOMM)Wtsi>/Rora<+>
- Rps6ka1: Rps6ka1<em1(IMPC)J>/Rps6ka1<em1(IMPC)J>
- Rtn4 (reticulon 4): Rtn4<em1(IMPC)Hmgu>/Rtn4<em1(IMPC)Hmgu>
- Sack1d: Fam83d<em1(IMPC)Ccpcz>/Fam83d<em1(IMPC)Ccpcz>
- salr: salr/salr PMID:17329413
- Scamp2 (secretory carrier membrane protein 2): Scamp2<em1(IMPC)J>/Scamp2<em1(IMPC)J>
- Scn8a: Scn8a<Clth>/Scn8a<Clth> PMID:19737145; Scn8a<Clth>/Scn8a<+> PMID:19737145; Scn8a<Clth>/Scn8a<Clth> PMID:20057387
- Selenot: Selenot<em1(IMPC)Mbp>/Selenot<em1(IMPC)Mbp>
- Shank1: Shank1<em1(IMPC)Mbp>/Shank1<em1(IMPC)Mbp>
- Shank3: Shank3<tm1.1Pfw>/Shank3<+>; Shank3<tm2.1Bux>/Shank3<tm2.1Bux> PMID:30302388; Shank3<tm2.1Bux>/Shank3<+> PMID:30302388
- Slc17a8: Slc17a8<em1(IMPC)Mbp>/Slc17a8<em1(IMPC)Mbp>
- Slc9a4: Slc9a4<tm1b(EUCOMM)Wtsi>/Slc9a4<tm1b(EUCOMM)Wtsi>
- Slitrk6: Slitrk6<tm1.1Jaru>/Slitrk6<tm1.1Jaru> PMID:21298075
- Sorbs2: Sorbs2<tm1.2Gfng>/Sorbs2<tm1.2Gfng> PMID:26888934
- Sox14: Sox14<em1(IMPC)Ccpcz>/Sox14<em1(IMPC)Ccpcz>
- Sox21: Sox21<em1(IMPC)Mbp>/Sox21<em1(IMPC)Mbp>
- Sstr5: Sstr5<em1(IMPC)Mbp>/Sstr5<em1(IMPC)Mbp>
- Strbp (spermatid perinuclear RNA binding protein): Strbp<em1(IMPC)Hmgu>/Strbp<em1(IMPC)Hmgu>
- Stub1 (STIP1 homology and U-Box containing protein 1): Stub1<tm1Cpat>/Stub1<tm1Cpat> PMID:24113144
- Sun1: Sun1<tm1b(EUCOMM)Wtsi>/Sun1<tm1b(EUCOMM)Wtsi>
- Sytl4 (synaptotagmin-like 4): Sytl4<em1(IMPC)Hmgu>/Sytl4<em1(IMPC)Hmgu>
- Tars3: Tars3<em1(IMPC)J>/Tars3<em1(IMPC)J>
- Tbc1d9b: Tbc1d9b<em1(IMPC)J>/Tbc1d9b<em1(IMPC)J>
- Tcf4: Tcf4<em1Bdph>/? PMID:29222403
- Thra: Thra<tm1b(EUCOMM)Wtsi>/Thra<+>
- Tlcd3b: Tlcd3b<em1(IMPC)Bay>/Tlcd3b<em1(IMPC)Bay>
- Tm2d2: Tm2d2<em1(IMPC)Bay>/Tm2d2<+>
- Tmco6: Tmco6<tm1.1(KOMP)Vlcg>/Tmco6<tm1.1(KOMP)Vlcg>
- Tmem145: Tmem145<em1(IMPC)Mbp>/Tmem145<em1(IMPC)Mbp>
- Tmem51: Tmem51<tm1b(EUCOMM)Hmgu>/Tmem51<tm1b(EUCOMM)Hmgu>
- Tmod2: Tmod2<tm2Hzo>/Tmod2<tm2Hzo> PMID:12799133
- Tmtc4: Tmtc4<tm1.1(KOMP)Vlcg>/Tmtc4<tm1.1(KOMP)Vlcg>
- Tprn: Tprn<tm1.1(KOMP)Vlcg>/Tprn<tm1.1(KOMP)Vlcg>
- Tram1 (translocating chain-associating membrane protein 1): Tram1<em1(IMPC)J>/Tram1<em1(IMPC)J>
- Trim67: Trim67<tm1.2Slgu>/Trim67<tm1.2Slgu> PMID:29911180
- Triobp (TRIO and F-actin binding protein): Triobp<em1(IMPC)J>/Triobp<em1(IMPC)J>
- Tyrobp: Tyrobp<tm1Ttk>/Tyrobp<tm1Ttk> PMID:12569157
- Ucn: Ucn<tm1Brd>/Ucn<tm1Brd> PMID:12192058
- Upf3b: Upf3b<Gt(IST14619B5)Tigm>/Y PMID:28948974; Upf3b<Gt(IST14619B5)Tigm>/Upf3b<Gt(IST14619B5)Tigm> PMID:28948974
- Usp31: Usp31<em1(IMPC)H>/Usp31<em1(IMPC)H>
- Usp53: Usp53<mbo>/Usp53<mbo> PMID:17329413; Usp53<em1(IMPC)Tcp>/Usp53<em1(IMPC)Tcp>
- Vdr: Vdr<em1(IMPC)Hmgu>/Vdr<em1(IMPC)Hmgu>
- Vgll3 (vestigial like family member 3): Vgll3<em1(IMPC)H>/Vgll3<em1(IMPC)H>
- Vps13a: chac/chac PMID:17329413
- Wdsub1: Wdsub1<tm1b(EUCOMM)Wtsi>/Wdsub1<+>
- Ypel3: Ypel3<tm1.1(KOMP)Vlcg>/Ypel3<tm1.1(KOMP)Vlcg>
- Ywhaz: Ywhaz<Gt(OST432062)Lex>/Ywhaz<Gt(OST432062)Lex> PMID:22124272
- Zdhhc5: Zdhhc5<tm1e.1(EUCOMM)Hmgu>/Zdhhc5<tm1e.1(EUCOMM)Hmgu>
- Zdhhc9: Zdhhc9<tm1Lex>/Y PMID:29944857
- Zfp280d: Zfp280d<em1(IMPC)Hmgu>/Zfp280d<em1(IMPC)Hmgu>
- Zfyve27: Zfyve27<tm1Kei>/Zfyve27<tm1Kei> PMID:33172474
